Organism: Danio rerio
Source: Gene Ontology annotations
Aspect: biological process
Evidence codes: IGI genetic interaction; IMP mutant phenotype

Genes annotated directly (4):
- ipo8 (importin 8): acts upstream of or within, IMP PMID:38052102
- scarb1 (scavenger receptor class B, member 1): acts upstream of or within, IMP PMID:36931457
- wfs1a (Wolfram syndrome 1a (wolframin)): acts upstream of or within, IGI with ZFIN:ZDB-GENO-230616-7 PMID:34650143
- wfs1b (Wolfram syndrome 1b (wolframin)): acts upstream of or within, IGI with ZFIN:ZDB-GENO-230616-7 PMID:34650143; IMP PMID:34650143

Further genes annotated to more specific terms (10):
vtg3 si:zfos-1505d6.3 dchs1b prdm9 zp2.6 zp2.3 lhfpl2a zp2.1 dcst2 zp2.5

GO term: regulation of fertilization
Any process that modulates the rate, frequency or extent of fertilization. Fertilization is the union of gametes of opposite sexes during the process of sexual reproduction to form a zygote. It involves the fusion of the gametic nuclei (karyogamy) and cytoplasm (plasmogamy).
Identifier: GO:0080154
Parent terms: is a regulation of reproductive process
Regulates: regulates fertilization
Child terms with annotated genes: negative regulation of fertilization (6); positive regulation of fertilization (4)
